Disease: postpartum depression
Species: Xenopus laevis
Database: Alliance of Genome Resources disease annotations
Description: An endogenous depression that involves intense, sustained and sometimes disabling depression experienced by women after giving birth.
Identifier: DOID:9478
Synonyms: maternity blues; post natal depression; postnatal depression; post partum depression
Parent terms: is a melancholic depression; is a Puerperal Disorders
Evidence codes: IEA electronic annotation

Associated genes (1):
- tph1.L (tryptophan hydroxylase 1 L homeolog): implicated via orthology, IEA based on TPH1 (Hsa)
